microRNA set: LINC00852
Species: Homo sapiens
Database: miEAA, NPInter precursor

microRNAs (2):
- hsa-mir-191
- hsa-mir-206
